GO term: positive regulation of aortic smooth muscle cell differentiation
Species: Mus musculus
Database: Gene Ontology annotations
Description: Any process that activates or increases the frequency, rate or extent of aortic smooth muscle cell differentiation.
Identifier: GO:1904831
Synonyms: up regulation of aortic smooth muscle cell differentiation; up-regulation of aortic smooth muscle cell differentiation; upregulation of aortic smooth muscle cell differentiation
Parent terms: is a regulation of aortic smooth muscle cell differentiation; is a positive regulation of vascular associated smooth muscle cell differentiation
Regulates: positively regulates aortic smooth muscle cell differentiation
Aspect: biological process
Evidence codes: IEA electronic annotation; IMP mutant phenotype; ISO sequence orthology

Genes annotated directly (2):
- Efemp2 (epidermal growth factor-containing fibulin-like extracellular matrix protein 2): involved in, IMP PMID:20019329
- Cth (cystathionine gamma lyase): involved in, IEA; ISO
